Organism: Drosophila melanogaster
Source: Gene Ontology annotations
Aspect: biological process
Evidence codes: NAS non-traceable author statement

Genes annotated directly (2):
- mei-P22 (meiotic P22): involved in, NAS PMID:9744869
- mei-W68 (meiotic W68): involved in, NAS PMID:9744869

Complexes and other annotated entities (1):
- SPO11, meiotic recombination initiation complex: involved in, NAS PMID:9744869

GO term: meiotic gene conversion
The cell cycle process in which genetic information is transferred from one helix to another. It often occurs in association with general genetic recombination events, and is believed to be a straightforward consequence of the mechanisms of general recombination and DNA repair. For example, meiosis might yield three copies of the maternal version of an allele and only one copy of the paternal allele, indicating that one of the two copies of the paternal allele has been changed to a copy of the maternal allele.
Identifier: GO:0006311
Synonyms: gene conversion without reciprocal crossover
Parent terms: is a gene conversion; is a meiosis I cell cycle process
